# Fanconi Anemia pathway

Organism: Homo sapiens
Source: Harmonizome dataset Reactome Pathways 2014
Set type: pathway

Interstrand cross links (ICL) of DNA can be induced by both endogenous and exogenous ligands. ICL if not repaired will lead to cell death. ICL repair pathway, also known as Fanconi anemia pathway is the cellular response to this type of DNA damage. (Pathway Ontology, PW_0001065)

Genes (22):
ATM, ATR, BRCA1, BRCA2, FANCA, FANCB, FANCC, FANCD2, FANCE, FANCF, FANCG, FANCI, FANCL, FANCM, PALB2, RPS27A, UBA52, UBB, UBC, UBE2T, USP1, ZBTB32

Link: http://www.reactome.org/PathwayBrowser/#/R-HSA-6783310
